# GENISTEIN

Organism: Homo sapiens
Source: Probes & Drugs

Targets (94):
- ABCB1 (ATP binding cassette subfamily B member 1): biochemical pActivity 4.58
- ABCG2 (ATP binding cassette subfamily G member 2 (JR blood group)): cellular pActivity 5.11
- ABL1 (ABL proto-oncogene 1, non-receptor tyrosine kinase): biochemical pActivity 5.0
- ADORA1 (adenosine A1 receptor): biochemical pActivity 5.3; cellular pActivity 4.81
- ADORA2A (adenosine A2a receptor): biochemical pActivity 4.44; cellular pActivity 4.88
- AKR1B1 (aldo-keto reductase family 1 member B): biochemical pActivity 5.48
- AKR1B10 (aldo-keto reductase family 1 member B10): biochemical pActivity 5.26
- ALDH1A1 (aldehyde dehydrogenase 1 family member A1): biochemical pActivity 4.43
- ALOX15 (arachidonate 15-lipoxygenase): biochemical pActivity 4.6
- AOX1 (aldehyde oxidase 1): biochemical pActivity 7.38
- AR (androgen receptor): biochemical pActivity 4.07
- BMX (BMX non-receptor tyrosine kinase): cellular pActivity 4.17
- CACNA1C (calcium voltage-gated channel subunit alpha1 C): cellular pActivity 4.7
- CFTR (CF transmembrane conductance regulator): activator, potentiator; biochemical pActivity 5.16; cellular pActivity 5.09
- CSNK2A1 (casein kinase 2 alpha 1): biochemical pActivity 4.5
- CSNK2B (casein kinase 2 beta): biochemical pActivity 4.5
- CYP19A1 (cytochrome P450 family 19 subfamily A member 1): cellular pActivity 4.0
- CYP1A2 (cytochrome P450 family 1 subfamily A member 2): biochemical pActivity 5.3
- CYP2C19 (cytochrome P450 family 2 subfamily C member 19): biochemical pActivity 5.0
- CYP3A4 (cytochrome P450 family 3 subfamily A member 4): biochemical pActivity 4.9
- DAPK1 (death associated protein kinase 1): biochemical pActivity 4.01
- DNMT1 (DNA methyltransferase 1): cellular pActivity 4.52
- DPP3 (dipeptidyl peptidase 3): biochemical pActivity 4.44
- DPP4 (dipeptidyl peptidase 4): biochemical pActivity 6.32
- EGFR (epidermal growth factor receptor): biochemical pActivity 6.0; cellular pActivity 4.6
- ESR1 (estrogen receptor 1): biochemical pActivity 6.24; cellular pActivity 7.1
- ESR2 (estrogen receptor 2): agonist, modulator; biochemical pActivity 8.2; cellular pActivity 8.54
- ESRRA (estrogen related receptor alpha): agonist; biochemical pActivity 8.0
- ESRRB (estrogen related receptor beta): agonist; biochemical pActivity 6.4
- ESRRG (estrogen related receptor gamma): agonist
- FABZ: biochemical pActivity 5.16
- FTL (ferritin light chain): biochemical pActivity 4.4
- FUCA1 (alpha-L-fucosidase 1): biochemical pActivity 4.27
- FYN (FYN proto-oncogene, Src family tyrosine kinase): cellular pActivity 4.24
- HDAC6 (histone deacetylase 6): biochemical pActivity 5.72
- HIF1A (hypoxia inducible factor 1 subunit alpha): biochemical pActivity 5.3
- HPGD (15-hydroxyprostaglandin dehydrogenase): biochemical pActivity 4.65
- HSD17B1 (hydroxysteroid 17-beta dehydrogenase 1): cellular pActivity 5.66
- HSD17B2 (hydroxysteroid 17-beta dehydrogenase 2): biochemical pActivity 4.78; cellular pActivity 4.78
- HSD17B3 (hydroxysteroid 17-beta dehydrogenase 3): biochemical pActivity 4.52
- HTR2A (5-hydroxytryptamine receptor 2A): cellular pActivity 5.25
- HTR2C (5-hydroxytryptamine receptor 2C): cellular pActivity 4.97
- KMT2A (lysine methyltransferase 2A): biochemical pActivity 4.4
- LEF: biochemical pActivity 4.7
- LMNA (lamin A/C): biochemical pActivity 4.88
- MAL32: biochemical pActivity 4.0
- MAOA (monoamine oxidase A): biochemical pActivity 5.41; cellular pActivity 5.41
- MAOB (monoamine oxidase B): biochemical pActivity 6.05
- MAP2K4 (mitogen-activated protein kinase kinase 4): biochemical pActivity 6.4
- MAPK1 (mitogen-activated protein kinase 1): biochemical pActivity 5.6
- MAPK14 (mitogen-activated protein kinase 14): biochemical pActivity 4.21
- MAPT (microtubule associated protein tau): biochemical pActivity 4.95
- MEN1 (menin 1): biochemical pActivity 4.4
- MGAM (maltase-glucoamylase): biochemical pActivity 4.98
- NEU1 (neuraminidase 1): biochemical pActivity 4.92
- NPC1 (NPC intracellular cholesterol transporter 1): biochemical pActivity 5.3
- NR1H2 (nuclear receptor subfamily 1 group H member 2): cellular pActivity 4.66
- NR1H3 (nuclear receptor subfamily 1 group H member 3): cellular pActivity 4.51
- ODC1 (ornithine decarboxylase 1): cellular pActivity 4.58
- PFMRK: biochemical pActivity 4.03
- PHKA2 (phosphorylase kinase regulatory subunit alpha 2): biochemical pActivity 4.9
- PKM (pyruvate kinase M1/2): biochemical pActivity 4.6
- PKMYT1 (protein kinase, membrane associated tyrosine/threonine 1): biochemical pActivity 4.11
- PMP22 (peripheral myelin protein 22): biochemical pActivity 4.77
- POLB (DNA polymerase beta): biochemical pActivity 4.05
- POLH (DNA polymerase eta): biochemical pActivity 4.03
- PRKCA (protein kinase C alpha): biochemical pActivity 4.82
- PSMB5 (proteasome 20S subunit beta 5): biochemical pActivity 5.03; cellular pActivity 4.19
- PTGS1 (prostaglandin-endoperoxide synthase 1): biochemical pActivity 4.1
- RAB9A (RAB9A, member RAS oncogene family): biochemical pActivity 5.15
- RORC (RAR related orphan receptor C): biochemical pActivity 4.8
- SHBG (sex hormone binding globulin): biochemical pActivity 4.4
- SLC2A1 (solute carrier family 2 member 1): biochemical pActivity 5.16; cellular pActivity 5.16
- SLC2A4 (solute carrier family 2 member 4): cellular pActivity 4.7
- SLC6A3 (solute carrier family 6 member 3): cellular pActivity 4.82
- SLCO1B1 (solute carrier organic anion transporter family member 1B1): cellular pActivity 5.17
- SLCO1B3 (solute carrier organic anion transporter family member 1B3): cellular pActivity 5.47
- SLCO2B1 (solute carrier organic anion transporter family member 2B1): cellular pActivity 5.28
- SMN1 (survival of motor neuron 1, telomeric): biochemical pActivity 4.6
- SRC (SRC proto-oncogene, non-receptor tyrosine kinase): biochemical pActivity 4.12
- STAT3 (signal transducer and activator of transcription 3): cellular pActivity 4.61
- SULT1A1 (sulfotransferase family 1A member 1): biochemical pActivity 6.54
- SULT2A1 (sulfotransferase family 2A member 1): biochemical pActivity 4.47
- SYK (spleen associated tyrosine kinase): biochemical pActivity 4.41
- TAS2R14 (taste 2 receptor member 14): agonist; biochemical pActivity 4.19
- TAS2R39 (taste 2 receptor member 39): agonist; biochemical pActivity 4.31
- TBXAS1 (thromboxane A synthase 1): cellular pActivity 5.11
- TDP1 (tyrosyl-DNA phosphodiesterase 1): biochemical pActivity 5.05
- THPO (thrombopoietin): biochemical pActivity 5.8
- TP53 (tumor protein p53): biochemical pActivity 5.05
- TRPC5 (transient receptor potential cation channel subfamily C member 5): activator
- TSHR (thyroid stimulating hormone receptor): biochemical pActivity 6.0
- TTR (transthyretin): biochemical pActivity 5.11
- XDH (xanthine dehydrogenase): biochemical pActivity 5.45
